Compound: BRETAZENIL
Species: Homo sapiens
Database: DGIdb

Targets (6):
- GABRA6 (gamma-aminobutyric acid type A receptor subunit alpha6): modulator; GuideToPharmacology
- GABRA4 (gamma-aminobutyric acid type A receptor subunit alpha4): modulator; GuideToPharmacology
- GABRA3 (gamma-aminobutyric acid type A receptor subunit alpha3): modulator; GuideToPharmacology
- GABRA1 (gamma-aminobutyric acid type A receptor subunit alpha1): modulator; GuideToPharmacology
- GABRA5 (gamma-aminobutyric acid type A receptor subunit alpha5): modulator; GuideToPharmacology
- GABRA2 (gamma-aminobutyric acid type A receptor subunit alpha2): modulator; GuideToPharmacology
